Gene set: Up in cancer, dataset: 30e49f808d30a942352e3f6158d6c087
Species: Homo sapiens
Database: Enrichr library Enrichr Users Contributed Lists 2020
Set type: gene lists contributed by users
Resource: https://maayanlab.cloud/Enrichr

Genes (304):
AASS, ABCB4, ABHD5, ADAM22, ADIPOR2, AGK, AGPS, AK2, AKAP8L, ALOX5, ALS2, ANKIB1, ANLN, AOC1, AP2B1, APBA3, ARF5, ARHGAP33, ARHGAP44, ARX, ASB4, ATP1A2, ATP2C1, BAD, BAIAP2L1,
BAIAP3, BAZ1B, BID, BRCA1, BTK, CACNA1G, CACNA2D2, CALCOCO1, CAMKK1, CAPN1, CCDC124, CCDC88C, CCL18, CCL26, CCL3, CCL3L1, CCL3L3, CD22, CD38, CD4, CD6, CD79B, CD9, CD99, CDC27,
CDK11A, CDK11B, CDKL3, CEACAM21, CELSR3, CFH, CFLAR, CFTR, CHDH, CIAPIN1, CLCA4, CLCN6, CLK1, CNTN1, COPZ2, COX10, COX15, CREBBP, CRLF1, CROT, CRY1, CSDE1, CX3CL1, CYB561, CYP24A1,
CYP26B1, CYP51A1, CYTH3, DBF4, DBNDD1, DCN, DDX11, DDX11L8, DDX12P, DHX33, DLEC1, DNAJC11, DPF1, DPM1, DVL2, E2F2, EHD3, ELAC2, ELOVL5, ENPP4, ERCC1, ETV1, EXTL3, FARP2, FBXL3,
FGR, FKBP4, FMO1, FMO3, FUCA2, GABRA3, GCFC2, GCLC, GGCT, GGNBP2, GIPR, GLT8D1, GTF2IRD1, HEATR5B, HEBP1, HECW1, HFE, HHATL, HIVEP2, HS3ST1, HSPB6, IBTK, ICA1, IDS, IFFO1,
IFRD1, IGF1, ITGA2B, ITGA3, ITGAL, IYD, JARID2, KDM1A, KDM5D, KDM7A, KLHL13, KMT2E, KRIT1, LAMP2, LAP3, LARS2, LAS1L, LASP1, LIG3, LTF, LUC7L, LYPLA2, M6PR, MAD1L1, MAP3K14,
MAP3K9, MAP4K3, MAP4K5, MAPK8IP2, MARK4, MATK, MBTD1, METTL13, MGST1, MKS1, MLXIPL, MMP25, MPND, MRC2, MSL3, MTMR7, MVP, MYCBP2, MYLIP, NADK, NDUFAB1, NDUFAF7, NFIX, NFYA, NIPAL3,
NISCH, NOS2, NUB1, NUDCD3, OSBPL7, PAF1, PAFAH1B1, PAX6, PAX7, PDK2, PDK4, PGM3, PHLDB1, PHTF2, PIGQ, PKD1, PLAUR, PLXND1, POLA2, POLDIP2, POLR2J, POLR2J2, POLR2J3, POLR3B, POMT2,
PPP5C, PRDM11, PRICKLE3, PRKAR2B, PROM1, PRSS21, PRSS22, PSMB1, PSMC4, PTBP1, QPCTL, RABGAP1, RAD52, RALA, RALBP1, RANBP2, RANBP9, RBM5, RBM6, RECQL, REV3L, RHBDD2, RHBDF1, RHOBTB2, RNF14,
RNF216, RPAP3, RPS20, RPUSD1, RUFY3, RWDD2A, SARM1, SCMH1, SCYL3, SEC62, SELE, SEMA3B, SEMA3F, SEMA3G, SLC11A1, SLC13A2, SLC25A13, SLC25A39, SLC25A5, SLC30A9, SLC6A13, SLC7A14, SLC7A2, SNX11, SOX8,
SPAG9, SPPL2B, SPRTN, SRCIN1, SS18L2, ST3GAL1, ST7, ST7L, STAB1, STARD3NL, STPG1, SYNRG, SYT7, TACC3, TBXA2R, TEAD3, TENM1, TFAP2B, TFPI, THSD7A, TMEM132A, TMEM176A, TMEM98, TNFRSF12A, TRAPPC6A,
TSPAN6, TSPAN9, TSR3, TTC19, TTC22, TTC27, TYROBP, UBE3C, UBR7, UFL1, UPF1, UQCRC1, USH1C, UTP18, VPS41, VSIG2, VTA1, WDR54, WIZ, WNT16, WWTR1, YAF2, YBX2, ZC3H3, ZFX,
ZMYND10, ZMYND11, ZNF207, ZNF582
